# PMC7302877-elife-57679-supp3.xls-HuRI ZNF165 interactors-Gene Name ZNF165

Organism: Homo sapiens
Source: Enrichr library Rummagene transcription factors
Set type: gene sets mined from supplementary tables of open-access papers
Resource: https://rummagene.com/

Genes (54):
- AHCYL1 (adenosylhomocysteinase like 1)
- CARD10 (caspase recruitment domain family member 10)
- CCDC125 (coiled-coil domain containing 125)
- CCDC85B (coiled-coil domain containing 85B)
- CEP70 (centrosomal protein 70)
- CYSRT1 (cysteine rich tail 1)
- DVL2 (dishevelled segment polarity protein 2)
- DVL3 (dishevelled segment polarity protein 3)
- ELOA (elongin A)
- EMD (emerin)
- EWSR1 (EWS RNA binding protein 1)
- FAM124A (family with sequence similarity 124 member A)
- GPATCH2L (G-patch domain containing 2 like)
- HOMEZ (homeobox and leucine zipper encoding)
- IL16 (interleukin 16)
- KAT7 (lysine acetyltransferase 7)
- KRT40 (keratin 40)
- KRTAP10-1 (keratin associated protein 10-1)
- KRTAP10-10 (keratin associated protein 10-10)
- KRTAP10-11 (keratin associated protein 10-11)
- KRTAP10-12 (keratin associated protein 10-12)
- KRTAP10-2 (keratin associated protein 10-2)
- KRTAP10-3 (keratin associated protein 10-3)
- KRTAP10-4 (keratin associated protein 10-4)
- KRTAP10-5 (keratin associated protein 10-5)
- KRTAP10-6 (keratin associated protein 10-6)
- KRTAP10-8 (keratin associated protein 10-8)
- KRTAP10-9 (keratin associated protein 10-9)
- KRTAP2-1 (keratin associated protein 2-1)
- KRTAP2-2 (keratin associated protein 2-2)
- KRTAP2-3 (keratin associated protein 2-3)
- KRTAP2-4 (keratin associated protein 2-4)
- KRTAP4-11 (keratin associated protein 4-11)
- KRTAP4-12 (keratin associated protein 4-12)
- KRTAP4-6 (keratin associated protein 4-6)
- KRTAP4-7 (keratin associated protein 4-7)
- MAB21L3 (mab-21 like 3)
- MID2 (midline 2)
- NTAQ1 (N-terminal glutamine amidase 1)
- PDLIM7 (PDZ and LIM domain 7)
- PICK1 (protein interacting with PRKCA 1)
- PLEKHF2 (pleckstrin homology and FYVE domain containing 2)
- PPL (periplakin)
- RNPS1 (RNA binding protein with serine rich domain 1)
- SCAND1 (SCAN domain containing 1)
- TRIM41 (tripartite motif containing 41)
- UBE2I (ubiquitin conjugating enzyme E2 I)
- YJU2B (YJU2 splicing factor homolog B)
- ZNF24 (zinc finger protein 24)
- ZNF250 (zinc finger protein 250)
- ZNF263 (zinc finger protein 263)
- ZNF446 (zinc finger protein 446)
- ZNF668 (zinc finger protein 668)
- ZSCAN22 (zinc finger and SCAN domain containing 22)

Study: PMC7302877
